# Endonuclease/exonuclease/phosphatase

Organism: Saccharomyces cerevisiae
Source: YeastEnrichr library InterPro Domains 2019
Set type: genes whose proteins contain a domain or belong to a family

Genes (10):
- APN2 (DNA-(apurinic or apyrimidinic site) lyase APN2)
- CCR4 (CCR4-NOT core exoribonuclease subunit CCR4)
- INP51 (phosphoinositide 5-phosphatase INP51)
- INP52 (phosphatidylinositol-3-/phosphoinositide 5-phosphatase INP52)
- INP53 (phosphatidylinositol-3-/phosphoinositide 5-phosphatase INP53)
- INP54 (phosphoinositide 5-phosphatase INP54)
- ISC1 (inositol phosphosphingolipid phospholipase)
- NGL1 (RNA exonuclease)
- NGL2 (RNA exonuclease)
- NGL3 (3'-5' poly(A) RNA exonuclease)
